Organism: Mus musculus
Source: Mouse Genome Informatics, Mammalian Phenotype annotations of single-gene genotypes

Genes whose perturbation gives this phenotype (2):
- Alox8 (arachidonate 8-lipoxygenase): Alox8<tm1a(KOMP)Wtsi>/Alox8<tm1a(KOMP)Wtsi> PMID:31013822
- Ccl3 (C-C motif chemokine ligand 3): Ccl3<tm1Unc>/Ccl3<tm1Unc> PMID:11875005

Further genes annotated to more specific terms (43):
- Cd207 (CD207 antigen)
- Bpifa1 (BPI fold containing family A, member 1)
- Lst1 (leukocyte specific transcript 1)
- Trim35 (tripartite motif-containing 35)
- Ifnar1 (interferon (alpha and beta) receptor 1)
- Lsm3 (LSM3 homolog, U6 small nuclear RNA and mRNA degradation associated)
- Il36g (interleukin 36G)
- Tlr4 (toll-like receptor 4)
- Cd59a (CD59a antigen)
- 1700016L21Rik (RIKEN cDNA 1700016L21 gene)
- Tmprss2 (transmembrane protease, serine 2)
- Ncr1 (natural cytotoxicity triggering receptor 1)
- Eif2ak2 (eukaryotic translation initiation factor 2-alpha kinase 2)
- Klrc1 (killer cell lectin-like receptor subfamily C, member 1)
- Igdcc4 (immunoglobulin superfamily, DCC subclass, member 4)
- Psmb9 (proteasome (prosome, macropain) subunit, beta type 9 (large multifunctional peptidase 2))
- Sertad3 (SERTA domain containing 3)
- Ikbke (inhibitor of kappaB kinase epsilon)
- Kpna4 (karyopherin subunit alpha 4)
- Ifitm3 (interferon induced transmembrane protein 3)
- Ubl7 (ubiquitin-like 7 (bone marrow stromal cell-derived))
- Ticam1 (TIR domain containing adaptor molecule 1)
- Ppm1d (protein phosphatase 1D magnesium-dependent, delta isoform)
- Ncf1 (neutrophil cytosolic factor 1)
- Havcr2 (hepatitis A virus cellular receptor 2)
- Adar (adenosine deaminase, RNA-specific)
- Hcfc2 (host cell factor C2)
- Ifnar2 (interferon (alpha and beta) receptor 2)
- Padi4 (peptidyl arginine deiminase, type IV)
- Wfdc1 (WAP four-disulfide core domain 1)
- Sftpa1 (surfactant associated protein A1)
- Nlrx1 (NLR family member X1)
- Ifnl3 (interferon lambda 3)
- Ace2 (angiotensin converting enzyme 2)
- Socs4 (suppressor of cytokine signaling 4)
- Zup1 (zinc finger containing ubiquitin peptidase 1)
- Sftpd (surfactant associated protein D)
- Olah (oleoyl-ACP hydrolase)
- Irf7 (interferon regulatory factor 7)
- Reg3g (regenerating islet-derived 3 gamma)
- Ifnlr1 (interferon lambda receptor 1)
- Igha (immunoglobulin heavy constant alpha)
- Arhgef2 (Rho/Rac guanine nucleotide exchange factor 2)

Phenotype: abnormal susceptibility to Orthomyxoviridae infection
any anomaly in the likelihood that an organism will develop ill effects from infection with one of the viruses whose genomes are composed of several (six to eight) segments of single-stranded RNA or from components of or toxins produced by a virus from this Family
Identifier: MP:0020945
Synonyms: altered susceptibility to Orthomyxoviridae infection
Parent terms: is a abnormal susceptibility to Riboviria infection
Child terms with annotated genes: increased susceptibility to Orthomyxoviridae infection (33); decreased susceptibility to Orthomyxoviridae infection (12)
